GO term: histone deacetylase complex
Species: Dictyostelium discoideum
Database: Gene Ontology annotations
Description: A protein complex that possesses histone deacetylase activity.
Identifier: GO:0000118
Synonyms: HDAC complex
Parent terms: is a nuclear protein-containing complex; is a catalytic complex; part of nucleoplasm
Child terms with annotated genes: Swr1 complex (7); Sin3-type complex (5)
Aspect: cellular component
Evidence codes: IBA biological aspect of ancestor; IEA electronic annotation

Genes annotated directly (1):
- DDB_G0268024 (histone deacetylase family protein): part of, IBA; IEA

Genes annotated directly: part of, IBA (5):
- DDB_G0270338 (histone deacetylase family protein)
- DDB_G0279267 (histone deacetylase family protein)
- DDB_G0280195 (FYVE-type zinc finger-containing protein)
- DDB_G0280261 (hypothetical protein)
- DDB_G0281045 (paired amphipathic helix containing protein)

Further genes annotated to more specific terms (11):
- DDB_G0282385 (hypothetical protein)
- DDB_G0277341 (PHD zinc finger-containing protein)
- rvb1 (AAA ATPase domain-containing protein)
- DDB_G0286805 (hypothetical protein)
- rvb2 (AAA ATPase domain-containing protein)
- DDB_G0284961 (hypothetical protein)
- DDB_G0267638 (CHR group protein)
- DDB_G0284289 (hypothetical protein)
- DDB_G0293512 (hypothetical protein)
- DDB_G0288747 (myb domain-containing protein)
- arpF (actin related protein 6)
